Organism: Homo sapiens
Source: Harmonizome dataset HuGE Navigator Gene-Phenotype Associations
Set type: phenotype
Association: gene-phenotype associations by automated GWAS curation
Measurement: genetic association by text-mining

Genes (13):
- ACE (angiotensin I converting enzyme)
- ADRB2 (adrenoceptor beta 2)
- AGTR1 (angiotensin II receptor type 1)
- CYP11B2 (cytochrome P450 family 11 subfamily B member 2)
- EGLN1 (egl-9 family hypoxia inducible factor 1)
- EPAS1 (endothelial PAS domain protein 1)
- HSPA1A (heat shock protein family A (Hsp70) member 1A)
- HSPA1B (heat shock protein family A (Hsp70) member 1B)
- HSPA1L (heat shock protein family A (Hsp70) member 1 like)
- NOS3 (nitric oxide synthase 3)
- SCNN1A (sodium channel epithelial 1 subunit alpha)
- TH (tyrosine hydroxylase)
- VEGFA (vascular endothelial growth factor A)

Set: Pulmonary Edema
